# diadenosine hexaphosphate catabolic process

Organism: Sus scrofa
Source: Gene Ontology annotations
Aspect: biological process
Evidence codes: IBA biological aspect of ancestor

The chemical reactions and pathways resulting in the breakdown of diadenosine hexaphosphate.

Genes annotated directly (2):
- F1RUK3: involved in, IBA
- NUDT4 (nudix hydrolase 4): involved in, IBA

Identifier: GO:1901909
Synonyms: diadenosine hexaphosphate catabolism; diadenosyl hexaphosphate breakdown; diadenosyl hexaphosphate catabolic process; diadenosyl hexaphosphate catabolism; diadenosyl hexaphosphate degradation
Parent terms: is a diadenosine polyphosphate catabolic process
